hydroxyacid-oxoacid transhydrogenase activity
Canis lupus familiaris, Gene Ontology annotations

Catalysis of the reaction: (S)-3-hydroxybutanoate + 2-oxoglutarate = acetoacetate + (R)-2-hydroxyglutarate.

Identifier: GO:0047988
Parent terms: is a oxidoreductase activity, acting on CH-OH group of donors
Aspect: molecular function
Evidence codes: IEA electronic annotation

Genes annotated directly (1):
- ADHFE1 (alcohol dehydrogenase iron containing 1): enables, IEA
